Organism: Drosophila melanogaster
Source: FlyBase gene groups

Members (36):
Rack1 RpS10b RpS11 RpS12 RpS13 RpS14a RpS14b RpS15 RpS15Aa RpS15Ab RpS16 RpS17 RpS18 RpS19a RpS2 RpS20 RpS21 RpS23 RpS24 RpS25 RpS26 RpS27 RpS27A RpS28b RpS29
RpS3 RpS30 RpS3A RpS4 RpS5a RpS5b RpS6 RpS7 RpS8 RpS9 sta

Gene group: Cytoplasmic small ribosomal subunit (RPS)
Identifier: FBgg0000071
Parent terms: subgroup of Cytoplasmic ribosomal subunits (CRP)
